Gene set: ERBB signaling pathway (GO:0038127)
Species: Caenorhabditis elegans
Database: WormEnrichr library GO Biological Process GeneRIF
Set type: genes linked to the term through PubMed papers that mention both

Genes (23):
- agef-1 (SEC7 domain-containing protein)
- arf-5 (ADP-ribosylation factor)
- cdk-8 (Cyclin-dependent kinase 8)
- cdt-2 (WD_REPEATS_REGION domain-containing protein)
- daf-16 (Forkhead box protein O)
- dep-1 (Receptor-type tyrosine-protein phosphatase dep-1)
- egl-1 (Programmed cell death activator egl-1)
- eps-8 (SAM domain-containing protein;SH3 domain-containing protein)
- erm-1 (Moesin/ezrin/radixin homolog 1)
- let-23 (Receptor tyrosine-protein kinase let-23;receptor protein-tyrosine kinase)
- let-60 (Ras protein let-60)
- lin-1 (ETS domain-containing protein)
- lin-12 (lin-12/Notch intracellular domain)
- lin-3 (EGF-like domain-containing protein;Protein lin-3)
- lin-39 (Homeobox protein lin-39)
- pat-3 (Integrin beta pat-3)
- rab-7 (Ras-related protein Rab-7a)
- soc-1 (Multisubstrate adapter protein soc-1)
- sos-1 (Son of sevenless homolog)
- sur-2 (Mediator of RNA polymerase II transcription subunit 23)
- unc-101 (AP-1 complex subunit mu-1-I;MHD domain-containing protein)
- vab-23 (C4H2-type domain-containing protein)
- vav-1 (Protein vav;Protein vav-1)
